spermidine transmembrane transporter activity
Canis lupus familiaris, Gene Ontology annotations

Enables the transfer of spermidine, N-(3-aminopropyl)-1,4-diaminobutane, from one side of a membrane to the other.

Identifier: GO:0015606
Parent terms: is a polyamine transmembrane transporter activity
Aspect: molecular function
Evidence codes: IEA electronic annotation

Genes annotated directly (2):
- POU2F2 (POU class 2 homeobox 2): enables, IEA
- SLC22A1 (solute carrier family 22 member 1): enables, IEA
